HAND1
Homo sapiens, Harmonizome dataset TRANSFAC Curated Transcription Factor Targets

heart and neural crest derivatives expressed 1. The protein encoded by this gene belongs to the basic helix-loop-helix family of transcription factors. This gene product is one of two closely related family members, the HAND proteins, which are asymmetrically expressed in the developing ventricular chambers and play an essential role in cardiac morphogenesis. Working in a complementary fashion, they function in the formation of the right ventricle and aortic arch arteries, implicating them as mediators of congenital heart disease. In addition, it has been suggested that this transcription factor may be required for early trophoblast differentiation. [provided by RefSeq, Jul 2008] (NCBI Entrez Gene Database, 9421)

Link: http://www.ncbi.nlm.nih.gov/gene/9421
Set type: transcription factor
Association: target gene-transcription factor associations from low-throughput or high-throughput transcription factor functional studies
Measurement: association by data aggregation

Genes (272):
ALPK2 BTBD3 NKAIN3 STX18 HRH3 LAPTM4A FER1L6-AS1 VWF PELO LIX1 NR2F2 FBXW4 SLC38A11 PMEL UBA5 ARHGAP6 DMTN PTCHD1 MECOM UBE2D3 CDH10 PTMS ACAD11 RAB10 DCX
SLIT3 STAU1 ELP4 ABLIM1 PAK1IP1 NEUROG2 ANKRD17 HOXA6 WRN FBXO8 ADAM11 GLRA1 CDK2AP1 DLX5 C11ORF48 TSHZ2 COL27A1 ST13P4 ZBTB18 UTS2 ODAPH MUSK KLHL10 HYPK BBS12
ARMCX1 RAG2 LY86 LMO4 DCHS2 COL12A1 WNT8B STAG1 PWWP2B SNCA SNHG29 LIX1L LMO2 RIT2 CALM1 USP51 CBFA2T2 AMMECR1L MYT1 EIF4G1 NCDN ADCY6 NGEF C10orf71 STMN1
STK36 HOXC6 TENM1 HOXB13 FERD3L ZNF462 PPP1R10 RAB6A CEP44 BMPR2 MAPK3 PDZD9 BHLHE40 VGF MMP14 MRTFA ZFP36L1 ELK4 WNT2B TPGS1 STC1 TENT5A WNT9A POU2F1 NKX2-3
RBM33 TMPO TFDP2 ITGB1BP2 XKRX BAMBI AGR3 MAMDC2 TMEM204 C7 PHYHIP CLC LINC01465 TC2N NRK ZDHHC1 IL1RAPL1 SUPT4H1 SLC25A12 USP49 SAG C22orf31 ATXN1 CXXC5 YRDC
PPP2R2C CTNNA3 EML4 GPR37L1 UBE2E1 POLA1 JPH1 DMBT1 CNOT12 ASH1L IL11RA NFATC2 NEUROD6 RNF25 NDUFA1 TMEM132E-DT FZD1 DMD CDK2 FAM241A S100A10 DDIT4L DUSP5 SPOP LCP2
OFCC1 STAT5B HSD11B1 TAT LEMD1 SBSPON GGT6 PI16 SLN RSPO2 SOX5 RPS6KL1 FAM91A1 NOG ZFHX3 WDR5B VIP LGI1 RRP36 MTF2 SELL SLC12A8 NT5C3B IMMP1L OGDHL
TGFBR1 MYH4 PURG LRRTM4 PLP2 GRHL3 CPLANE1 GPR19 ANGPTL6 PRKCH EP300 VWA5B1 PHF3 XCR1 DACT1 FBXL14 ITGA1 LHX1 DVL3 ELAVL2 GRIN2D ZC3H11D CLVS1 EDN1 EYA1
SEPTIN4 SERTAD4 ELMO1 PAN2 SLC15A2 RBMS3 NYX GOLGA7 CALD1 LMO3 RUNX1T1 PURA EBF2 PTK6 PPP6R3 CREB3L2 DLC1 MEF2C ECHDC2 DPYSL2 RNF112 ENDOU PCF11 ACKR1 MYH6
HAS2 CREB5 GNL3LP1 GDF7 CYP26A1 LRMDA COMMD1 ATP6V1G3 RTN2 ACTG2 CDC42EP3 BEST2 KANSL3 TAL2 C2CD2L KDM3B MRPS18B MBNL1 MYL1 BCL11A NUB1 KLF5 NUBP2 SYT16 LPL
GPR173 TAF10 NRG1 MAB21L2 DCDC1 C1orf122 ZSWIM8 ANK1 GSK3B HOXB6 PIANP ELAVL4 RWDD1 CTDSPL2 CELF3 RCOR2 CNTLN EMID1 RNF113A FBXL19 LONRF3 TMCC1
